# decreased igg2a level

Organism: Mus musculus (genes given as human orthologs)
Source: Harmonizome dataset MPO Gene-Phenotype Associations
Set type: phenotype
Association: gene-phenotype associations from phenotyping studies of knockout mice
Measurement: association by various assays depending on phenotype

less than normal immunoglobulin class G2a level (Mammalian Phenotype Ontology, MP_0008496)

Genes (74):
CD180, CARD11, SH2D1A, CD274, IFNAR2, PIK3CD, PDCD1LG2, RIPK2, ICOSLG, BACH2, CXCL10, NPY1R, TICAM1, BCL6, TNFRSF13C, PVR, TNF, ITFG2, ICOS, IL17A, HOXC4, CD19, TNFRSF9, GIMAP1-GIMAP5, DUSP4,
REL, RNF168, LTB, PTGS2, HAX1, CD83, ATM, IL6ST, IL21R, RCAN1, RETNLB, SASH3, MAVS, DHRS4, TNFSF13, POU2AF1, TIPE2, CR2, SYK, IL25, MYBL1, FCER1G, SPPL2A, CD40, ITPKB,
RFTN1, MAP4K3, IFNGR1, SKAP2, RASGRP3, ATF3, AICDA, GCNT3, CD36, IRF2, TYK2, TLR7, NFKB2, BCL3, CD28, LTA, VAV1, SIGLEC10, IFNG, TNFSF15, IL23A, IGHM, FNIP1, SPIB

Link: http://www.informatics.jax.org/searches/Phat.cgi?id=MP:0008496
